GO0042035 regulation of cytokine biosynthetic process
Mus musculus, miEAA, miRWalk GO mature

microRNAs (2):
- mmu-miR-124-3p
- mmu-miR-297a-5p
